A6NDR6 (part 3 of 3)
Homo sapiens, GTRD 20.06

Method: at least one ChIP-seq meta-cluster of the factor in the promoter, -1000 to +100 bp from the transcription start site

Bound genes, continued:
NPL, NPLOC4, NPM1, NPNT, NPR3, NPY1R, NPY5R, NQO1, NQO1-DT, NR0B2, NR1D1, NR1D2, NR1H3, NR2C1, NR2C2, NR2E3, NR2F2-AS1, NR2F6, NR3C1, NR4A1, NR4A3, NR5A2, NR6A1, NRAD1, NRARP,
NRAS, NRBP2, NRCAM, NREP, NRF1, NRG4, NRIP1, NRK, NRM, NRP1, NRP2, NRSN2, NRSN2-AS1, NSD1, NSD2, NSL1, NSMAF, NSMCE1, NSMCE2, NSMCE4A, NSUN3, NSUN5, NSUN6, NSUN7, NT5C,
NT5C3B, NT5DC3, NT5M, NTAN1, NTF4, NTHL1, NTM-AS3, NTN1, NTN4, NTNG1, NTPCR, NUAK2, NUB1, NUBPL, NUCB1, NUCB2, NUCKS1, NUDCD1, NUDCD2, NUDCD3, NUDT1, NUDT14, NUDT16-DT, NUDT16L2P, NUDT17,
NUDT18, NUDT4, NUDT5, NUDT9, NUF2, NUFIP1, NUMA1, NUP107, NUP155, NUP160, NUP188, NUP210, NUP37, NUP54, NUP85, NUP98, NUTM2A-AS1, NUTM2B-AS1, NXN, NXNL2, NXT1, NYAP1, OARD1, OAS1, OAS2,
OASL, OAZ1, OAZ3, OBSL1, OCLN, ODAD3, ODAM, ODC1, ODR4, OGFOD2, OGFOD3, OIP5-AS1, OLFM1, OLFM2, OLFML3, OLMALINC, OLR1, ONECUT2, OPA1, OPRK1, OPTN, OR10J6P, OR2F2, OR5M1, OR8B10P,
ORAI1, ORAI3, ORC2, ORC5, OSBPL10, OSBPL11, OSBPL1A, OSBPL3, OSBPL5, OSBPL6, OSBPL8, OSER1, OSER1-DT, OSGIN1, OSGIN2, OSMR, OSTC, OSTF1, OTUB1, OTUB2, OTUD1, OTUD5, OTUD6B-AS1, OTUD7B, OVOL1,
OVOL1-AS1, OVOL2, OXA1L, OXA1L-DT, OXR1, OXSM, P2RX2, P2RX7, P2RY13, P2RY2, P2RY6, P3H4, P4HA2, P4HB, P4HTM, PA2G4, PABPC1, PABPC4L, PACC1, PACRG-AS1, PACS1, PACS2, PACSIN1, PACSIN3, PAFAH1B1,
PAG1, PAICS, PAIP1, PAK1, PALB2, PALM, PALM2, PALMD, PALS1, PALS2, PAM, PAMR1, PAN2, PANK2, PANK3, PANX1, PAPLN, PAPOLA, PAPSS1, PAPSS2, PAQR4, PAQR8, PARAIL, PARD3, PARD3B,
PARD6A, PARD6B, PARG, PARL, PARM1, PARN, PARP1, PARP10, PARP16, PARP2, PARP6, PARP8, PARPBP, PARVA, PATJ, PATL1, PATL1-DT, PATL2, PATZ1, PAWR, PAX9, PAXBP1-AS1, PAXIP1, PAXIP1-DT, PBX1,
PBX2, PC, PCAT7, PCBD2, PCBP1, PCBP1-AS1, PCBP2, PCBP3, PCBP4, PCCA, PCCB, PCDH1, PCDH12, PCDH9, PCDHA12, PCDHA3, PCDHAC2, PCDHB3, PCDHB7, PCDHGA10, PCDHGB9P, PCDHGC3, PCED1B, PCF11, PCGF1,
PCGF2, PCGF3-AS1, PCGF5, PCGF6, PCM1, PCNP, PCNT, PCNX2, PCNX4, PCNX4-DT, PCSK4, PCSK7, PCTP, PCYOX1, PCYT1A, PDAP1, PDCD10, PDCD11, PDCD2, PDCD2L, PDCD6, PDCD6IP, PDCD6IPP2, PDCD7, PDCL3,
PDE1B, PDE4A, PDE4D, PDE4DIP, PDE6D, PDE7A, PDE7B-AS1, PDE8A, PDGFA, PDGFA-DT, PDGFB, PDGFC, PDHX, PDIA3, PDIA5, PDIA6, PDK1, PDK2, PDK3, PDK4, PDLIM1, PDLIM3, PDLIM7, PDP1, PDPR,
PDPR2P, PDSS1, PDSS2, PDXDC1, PDXDC2P, PDXDC2P-NPIPB14P, PDXK, PDZD2, PDZD8, PDZK1, PEG10, PELI2, PEPD, PERP, PET117, PEX1, PEX11B, PEX11G, PEX12, PEX13, PEX14, PEX19, PEX2, PEX3, PEX39,
PFAS, PFDN1, PFDN4, PFKFB2, PFKFB3, PFKFB3-AS1, PFKM, PFKP, PFN2, PGAM1, PGAM1P5, PGAP1, PGAP2, PGBD1, PGBD5, PGC, PGD, PGK1, PGLYRP2, PGM1, PGM2L1, PGM3, PGP, PGPEP1, PGR,
PGS1, PHACTR1, PHACTR2, PHACTR4, PHAX, PHB1, PHF11, PHF14, PHF19, PHF20, PHF20L1, PHF8, PHKA2, PHKB, PHKG1, PHKG2, PHLDA2, PHLDA3, PHLDB1, PHLPP1, PHLPP2, PHPT1, PHTF1, PHTF2, PHYH,
PI4K2A, PIAS2, PIAS3, PICALM, PIERCE1, PIERCE2, PIGB, PIGBOS1, PIGF, PIGM, PIGN, PIGO, PIGO-AS1, PIGQ, PIGS, PIGT, PIGU, PIGV, PIGX, PIGZ, PIK3AP1, PIK3C2A, PIK3C2B, PIK3C2G, PIK3CA,
PIK3CA-DT, PIK3CB, PIK3IP1, PIK3R1, PIK3R3, PIM1, PIP4K2B, PIP4P2, PIP5K1A, PIP5K1C, PIP5KL1, PIR, PITPNA, PITPNC1, PITPNM1, PITX1, PITX1-AS1, PIWIL4, PJA2, PKD1L2, PKD2L2, PKHD1L1, PKIA, PKIB, PKIG,
PKM, PKMYT1, PKN3, PKNOX2, PKNOX2-DT, PKP1, PKP2, PKP3, PKP4, PKP4-AS1, PLA2G4B, PLA2G4C, PLA2G4D, PLA2G4F, PLA2G6, PLA2G7, PLA2R1, PLAA, PLAAT1, PLAC1, PLAC8, PLAC9, PLAG1, PLAGL1, PLAGL2,
PLAUR, PLCB4, PLCE1, PLCG1, PLCH1, PLCL1, PLD1, PLD2, PLD6, PLEC, PLEK2, PLEKHA1, PLEKHA2, PLEKHA3, PLEKHA4, PLEKHA5, PLEKHA8, PLEKHB1, PLEKHD1, PLEKHF1, PLEKHF2, PLEKHG1, PLEKHG2, PLEKHG3, PLEKHG4B,
PLEKHG5, PLEKHG7, PLEKHH1, PLEKHH3, PLEKHM1, PLEKHM1P1, PLEKHO1, PLEKHO2, PLGRKT, PLK3, PLOD2, PLOD3, PLPP3, PLS1, PLS3, PLS3-AS1, PLSCR3, PLSCR4, PLXDC1, PLXNA2, PLXNB1, PLXNB2, PMEL, PMEPA1, PMPCB,
PMS2, PMS2P4, PMVK, PNISR, PNKD, PNKP, PNLIPRP1, PNO1, PNPLA1, PNPLA2, PNPLA7, PNPLA8, PNRC1, PNRC1-DT, PNRC2, POC1A, POC1B-GALNT4, POC5, POFUT1, POFUT2, POFUT4, POGK, POGLUT1, POGZ, POLB,
POLD1, POLD2, POLD3, POLD4, POLDIP2, POLDIP3, POLE, POLE3, POLE4, POLG, POLG-DT, POLI, POLK, POLM, POLQ, POLR1B, POLR1F, POLR1G, POLR1HASP, POLR2B, POLR2D, POLR2H, POLR2J, POLR2J3-UPK3BL2, POLR2L,
POLR2M, POLR3A, POLR3B, POLR3C, POLR3D, POLR3F, POLR3G, POLR3GL, POLRMT, POM121C, POM121L2, POMGNT1, POMK, PON2, POP7, POR, POT1, POU2F3, POU3F1, POU6F1, POU6F2, PPARA, PPARD, PPARGC1A, PPARGC1B,
PPAT, PPCS, PPDPF, PPFIA1, PPFIA3, PPFIBP1, PPFIBP2, PPHLN1, PPIA, PPIB, PPIC, PPIP5K2, PPM1A, PPM1D, PPM1E, PPM1G, PPM1H, PPM1K, PPM1K-DT, PPM1L, PPM1M, PPME1, PPP1CA, PPP1CB, PPP1CC,
PPP1R11, PPP1R12A, PPP1R12B, PPP1R13B, PPP1R13L, PPP1R14B, PPP1R14B-AS1, PPP1R15B, PPP1R16A, PPP1R2, PPP1R21, PPP1R35, PPP1R35-AS1, PPP1R37, PPP1R3C, PPP1R3D, PPP2CB, PPP2R1A, PPP2R1B, PPP2R5A, PPP2R5B, PPP2R5C, PPP3CB-AS1, PPP3R1, PPP4C,
PPP4R1, PPP4R3A, PPP4R3B, PPP4R3B-DT, PPP5D1P, PPP6C, PPP6R3, PPT2, PPT2-EGFL8, PRADC1, PRAME, PRAME-AS, PRANCR, PRCP, PRDM10, PRDM10-DT, PRDM11, PRDM2, PRDM5, PRDM6, PRDM7, PRDX1, PRDX3, PRDX4, PRDX5,
PRDX6, PRELID1, PRELID2, PRELID3A, PRELID3B, PRELID3BP5, PREX1, PRICKLE2, PRICKLE2-AS3, PRICKLE2-DT, PRICKLE4, PRIM2, PRIMA1, PRKAB2, PRKACB, PRKAG2, PRKAR1A, PRKAR2A-AS1, PRKAR2B, PRKCD, PRKCE, PRKCG, PRKCH, PRKCI, PRKCSH,
PRKCZ, PRKCZ-DT, PRKDC, PRKG1-AS1, PRKRIP1, PRLHR, PRLR, PRMT2, PRMT2IP, PRMT3, PRMT5, PRMT7, PRMT9, PROCA1, PRODHLP, PROM1, PROM2, PROP1, PRORP, PROS1, PROSER1, PROSER2, PROSER2-AS1, PROSER3, PRPF3,
PRPF38B, PRPF39-DT, PRPF4, PRPF40A, PRPF40B, PRPSAP1, PRPSAP2, PRR11, PRR13, PRR15L, PRR16, PRR18, PRR19, PRR3, PRR36, PRR5-ARHGAP8, PRRC2A, PRRC2B, PRRC2C, PRRT1, PRRT1B, PRRT2, PRSS16, PRSS22, PRSS23,
PRSS27, PRUNE1, PRUNE2, PRXL2B, PSAP, PSCA, PSD2-AS1, PSD3-AS1, PSD4, PSEN2, PSMA1, PSMA3, PSMA3-AS1, PSMA6, PSMA7, PSMB3, PSMB4, PSMB6, PSMB9, PSMC2, PSMC3, PSMC5, PSMD10P3, PSMD12, PSMD13,
PSMD3, PSMD4, PSMD5, PSMD9, PSME3, PSME3IP1, PSMG1, PSMG3, PSMG3-AS1, PSPH, PSTPIP1, PSTPIP2, PTBP3, PTCD1, PTCD2, PTCH1, PTEN, PTGDS, PTGER4, PTGES3, PTGES3L, PTGES3L-AARSD1, PTGR2, PTHLH, PTK7,
PTMA, PTMS, PTP4A1, PTPA, PTPMT1, PTPN12, PTPN14, PTPN18, PTPN21, PTPN23, PTPN23-DT, PTPN9, PTPRG, PTPRG-AS1, PTPRH, PTPRJ, PTPRK, PTPRN2, PTTG1IP, PUDP, PUM2, PURA, PUS1, PUS7, PUS7L,
PUSL1, PVT1, PWWP2A, PXDC1, PXDN, PXK, PXMP2, PXN, PXN-AS1, PXT1, PXYLP1, PYCR2, PYGB, PYGO2, PYM1, PYROXD2, QARS1, QNG1, QRFP, QRICH1, QSER1, QSOX1, QSOX2, RAB10, RAB11A,
RAB11B, RAB11B-AS1, RAB11FIP2, RAB11FIP5, RAB14, RAB17, RAB17-DT, RAB1A, RAB23, RAB24, RAB27A, RAB28, RAB2A, RAB2B, RAB30, RAB31, RAB33B, RAB33B-AS1, RAB34, RAB37, RAB39A, RAB3D, RAB3GAP2, RAB3IP, RAB3IP-DT,
RAB40C, RAB4B, RAB5A, RAB6A, RAB6C-AS1, RAB7B, RABEP1, RABEP2, RABEPK, RABGAP1L, RABGAP1L-DT, RABGEF1, RABGGTA, RABGGTB, RABL3, RAC1, RAC3, RACK1, RAD17, RAD18, RAD21L1, RAD23B, RAD50, RAD51AP1, RAD51B,
RAD51C, RAD51D, RAD52, RAD54L, RAD9A, RAD9B, RADIL, RAET1E-AS1, RAF1, RAG1, RAI1, RAI14, RALB, RALBP1, RALGAPB, RALY, RAN, RANBP1, RANBP17, RANBP2, RANBP3L, RAP1B, RAP1GAP2, RAP1GAP2-AS1, RAP2A,
RAP2B, RAPGEF1, RAPGEF2, RAPGEF3, RAPGEF5, RAPGEF6, RAPGEFL1, RAPH1, RARA, RARB, RARG, RASA1, RASA2, RASA3, RASAL2, RASAL2-AS1, RASGEF1B, RASGRF1, RASGRP2, RASGRP3, RASL10B, RASSF1-AS1, RASSF2, RASSF3, RASSF3-AS1,
RASSF4, RASSF5, RASSF7, RBAK, RBAK-RBAKDN, RBBP5, RBBP6, RBBP8, RBBP8NL, RBCK1, RBFOX2, RBIS, RBKS, RBL1, RBL2, RBM10, RBM12, RBM12B, RBM12B-DT, RBM14, RBM14-RBM4, RBM15, RBM15-AS1, RBM17, RBM18,
RBM19, RBM20, RBM22, RBM24, RBM25, RBM27, RBM27-POU4F3, RBM28, RBM33, RBM33-DT, RBM34, RBM38, RBM39, RBM4, RBM47, RBM48, RBM4B, RBM7, RBM8A, RBMS1, RBMX2P1, RBMXL1, RBP2, RBPJ, RBSN,
RC3H1, RC3H1-DT, RC3H2, RCAN1, RCC1, RCC1L, RCC2, RCE1, RCHY1, RCL1, RCN1, RCOR1, RCOR2, RCOR3, RDH10, RDH13, RDH5, RDX, RECQL4, RECQL5, REEP3, REEP5, REL, REL-DT, RELA,
RELL2, RELN, RELT, REPIN1, RERE, RERG, RERGL, REST, RETREG1, REV1, REV3L, REXO2, REXO4, REXO5, RF02164, RFC2, RFC4, RFESD, RFFL, RFK, RFWD3, RFX3, RFX4, RFXANK, RGL1,
RGL2, RGMA, RGMB-AS1, RGS10, RGS14, RGS19, RGS2, RGS20, RGS3, RGS5, RGS6, RGS9, RHBDD2, RHBDD3, RHBDF1, RHEB, RHNO1, RHOBTB1, RHOBTB2, RHOBTB3, RHOC, RHOD, RHOH, RHOQ, RHOT2,
RHPN2, RIBC2, RIC8A, RIC8B, RICTOR, RIDA, RIF1, RIGI, RILP, RILPL1, RILPL2, RIMS1, RIN1, RIN2, RINL, RINT1, RIOK3, RIOX1, RIOX2, RIPK1, RIPK2, RIPK4, RIPOR1, RIPOR3-AS1, RIT1,
RITA1, RLIG1, RMDN1, RMI2, RMND1, RMND5B, RN7SKP103, RN7SKP114, RN7SKP38, RN7SKP68, RN7SL101P, RN7SL108P, RN7SL181P, RN7SL211P, RN7SL3, RN7SL346P, RN7SL381P, RN7SL41P, RN7SL496P, RN7SL519P, RN7SL51P, RN7SL521P, RN7SL734P, RN7SL736P, RN7SL737P,
RNA5SP146, RNA5SP152, RNA5SP18, RNA5SP204, RNA5SP281, RNA5SP283, RNA5SP371, RNA5SP440, RNA5SP487, RNA5SP74, RNA5SP89, RNASEH2A, RNASEH2C, RNASEK, RNASEK-C17orf49, RND3, RNF10, RNF103, RNF103-CHMP3, RNF115, RNF128, RNF13, RNF130, RNF135, RNF138,
RNF138P2, RNF139-DT, RNF14, RNF144B, RNF145, RNF149, RNF150, RNF152, RNF157, RNF166, RNF167, RNF168, RNF170, RNF181, RNF187, RNF19A, RNF2, RNF207, RNF213, RNF213-AS1, RNF214, RNF215, RNF216, RNF216P1, RNF220,
RNF222, RNF223, RNF224, RNF227, RNF25, RNF32, RNF32-DT, RNF39, RNF4, RNF43, RNF44, RNFT1-DT, RNFT2, RNGTT, RNH1, RNMT, RNPEP, RNPS1, RNU1-103P, RNU1-108P, RNU11, RNU12, RNU2-17P, RNU2-19P, RNU4-2,
RNU4-41P, RNU4-60P, RNU5A-1, RNU5B-1, RNU5D-1, RNU5E-10P, RNU5E-4P, RNU5E-6P, RNU6-1008P, RNU6-1013P, RNU6-1016P, RNU6-1067P, RNU6-107P, RNU6-1105P, RNU6-1327P, RNU6-161P, RNU6-180P, RNU6-197P, RNU6-243P, RNU6-380P, RNU6-430P, RNU6-535P, RNU6-563P, RNU6-65P, RNU6-7,
RNU6-744P, RNU6-813P, RNU6-864P, RNU6-883P, RNU6-886P, RNU6-89P, RNU6-925P, RNU6-92P, RNU6-999P, RNU6ATAC, RNU7-116P, RNU7-195P, RNU7-26P, RNU7-27P, RNU7-54P, RNU7-65P, RNVU1-14, RNVU1-15, RNVU1-21, RNVU1-22, RNVU1-26, RNVU1-27, RNVU1-3, RNVU1-31, RNVU1-34,
RNVU1-6, RNVU1-7, RNY1P16, ROBO1, ROBO3, ROCK2, ROM1, ROMO1, ROR2, RORC, RP1, RPA3, RPAP3, RPF2P2, RPH3AL, RPIA, RPL10, RPL10A, RPL12, RPL12P25, RPL13, RPL21P116, RPL23, RPL26, RPL27,
RPL27P11, RPL29P34, RPL30, RPL30P1, RPL32, RPL32P30, RPL34, RPL34-DT, RPL35, RPL35A, RPL36AL, RPL36AP21, RPL37, RPL3P7, RPL4, RPL4P6, RPL5P24, RPL5P7, RPL6, RPL7, RPL7A, RPL7AP26, RPL7L1P8, RPL7P30, RPL9,
RPL9P12, RPL9P14, RPLP0, RPN1, RPN2, RPP21, RPP25L, RPP38, RPP38-DT, RPP40, RPPH1, RPRD1B, RPRD2, RPS13, RPS14, RPS15A, RPS16P1, RPS17P6, RPS18, RPS18P3, RPS19, RPS2, RPS20, RPS20P25, RPS25,
RPS27L, RPS29, RPS29P20, RPS3, RPS3A, RPS4XP12, RPS5, RPS5P5, RPS6KA1, RPS6KA2, RPS6KA4, RPS6KA5, RPS6KB1, RPS6KB2, RPS6KL1, RPSAP31, RPUSD3, RPUSD4, RRAS, RRAS2, RRBP1, RRM2B, RRP1, RRP12, RRP15,
RRP1B, RRP36, RRS1, RSAD1, RSF1, RSL1D1, RSL24D1, RSPH3, RSRC1, RSRC2, RSRP1, RSU1, RTEL1, RTF2, RTKN, RTN2, RTN3, RTN4R, RTRAF, RUBCN, RUFY1, RUNDC1, RUNDC3B, RUNX1T1, RUNX2,
RUSC1, RUSC1-AS1, RXFP1, RXFP4, RXRA, RXYLT1, S100A1, S100A10, S100A11, S100A13, S100A16, S100A2, S100A4, S100A6, SACK1A, SACK1B, SACK1D, SACK1G, SACK1H, SACS, SAE1, SAFB, SAFB2, SALL4, SAMD11P1,
SAMD13, SAMD4A, SAMD4B, SAMD8, SAMHD1, SAMTOR, SAP30BP, SAR1B, SARS2, SART3, SAT1, SAT1-DT, SATB1, SATB2, SAV1, SAXO4, SAXO5, SAXO6, SAYSD1, SBDS, SBDSP1, SBF2, SBK1, SBNO1, SBNO1-AS1,
SBNO2, SC5D, SCAANT1, SCAF1, SCAF11, SCAF8, SCAI, SCAMP1, SCAMP1-AS1, SCAMP3, SCAMP4, SCAND1, SCAP, SCAPER, SCARB1, SCAT2, SCAT8, SCGB1D2, SCHIP1, SCIN, SCMH1, SCML1, SCML2, SCN4B, SCNN1A,
SCNN1G, SCOC, SCPEP1, SCRIB, SCRN2, SCRN3, SCUBE2, SCYL2, SDAD1, SDC2, SDC4, SDCCAG8, SDE2, SDHA, SDHAF1, SDHAF2, SDHAP1, SDHAP2, SDHAP3, SDHAP4, SDHB, SDK1, SDR39U1, SDSL, SEC11A,
SEC13, SEC14L1, SEC14L5, SEC16A, SEC22B, SEC22C, SEC24A, SEC24B, SEC24C, SEC31A, SEC31B, SEC61G, SEC61G-DT, SEC62, SEC63, SECISBP2, SECTM1, SEH1L, SELENBP1, SELENOH, SELENOP, SELENOS, SELENOW, SELL, SEM1,
SEMA3B, SEMA3C, SEMA3D, SEMA3E, SEMA4B, SEMA6A, SEMA6B, SEMA6C, SENP1, SENP3, SENP5, SENP8, SEPHS1, SEPSECS, SEPTIN10, SEPTIN11, SEPTIN5, SEPTIN7, SEPTIN7-DT, SEPTIN9, SEPTIN9-DT, SERGEF, SERINC4, SERPINA1, SERPINB2,
SERPINB6, SERPINB8, SERPINE1, SERPINF1, SERPINH1, SERPINI1, SERTAD2, SERTAD4, SET, SETBP1, SETD1A, SETD3, SETD4, SETD5, SETDB1, SETMAR, SETX, SF3A1, SF3B2, SF3B4, SFI1, SFMBT2, SFPQ, SFSWAP, SFT2D2,
SFT2D3, SFXN1, SFXN5, SGCA, SGCE, SGK1, SGMS1, SGMS2, SGO1, SGO2, SGPL1, SGPP1, SGSH, SGTB, SH2D4A, SH2D7, SH3BGR, SH3BP4, SH3GL3, SH3KBP1, SH3PXD2B, SH3RF2, SH3TC2, SH3TC2-DT, SH3YL1,
SHANK2, SHARPIN, SHB, SHC4, SHCBP1L, SHFL, SHISA9, SHKBP1, SHLD1, SHLD2, SHMT1, SHMT2, SHPK, SHPRH, SHROOM1, SHROOM2, SHROOM3, SIAH1, SIAH2, SIDT1, SIDT2, SIGIRR, SIK3, SIKE1, SIN3A,
SINHCAF, SIPA1, SIPA1L1, SIPA1L3, SIRAL1, SIRAL2, SIRT2, SIRT3, SIRT5, SIRT6, SIRT7, SIVA1, SIX2, SIX4, SIX5, SKA1, SKA2, SKI, SKIC8, SKIDA1, SKIL, SKOR1-AS1, SKP1, SKP2, SLAIN2,
SLC10A3, SLC11A2, SLC12A2, SLC12A2-DT, SLC12A4, SLC12A7, SLC12A9, SLC12A9-AS1, SLC15A3, SLC15A4, SLC16A3, SLC16A5, SLC16A6, SLC17A7, SLC19A1, SLC19A2, SLC19A3, SLC1A3, SLC1A5, SLC20A1, SLC20A2, SLC22A23, SLC22A5, SLC24A4, SLC25A11,
SLC25A12, SLC25A15, SLC25A16, SLC25A18, SLC25A20, SLC25A21, SLC25A21-AS1, SLC25A23, SLC25A27, SLC25A28, SLC25A3, SLC25A30, SLC25A35, SLC25A36, SLC25A37, SLC25A39, SLC25A40, SLC25A42, SLC25A45, SLC26A1, SLC26A11, SLC26A5, SLC27A2, SLC27A4, SLC27A6,
SLC28A2-AS1, SLC29A1, SLC29A2, SLC2A1, SLC2A10, SLC2A11, SLC2A3, SLC2A4, SLC2A4RG, SLC2A9-AS1, SLC30A4, SLC30A5, SLC30A7, SLC31A1, SLC31A2, SLC33A1, SLC33A2, SLC35A2, SLC35A3, SLC35A4, SLC35B1, SLC35B2, SLC35B3, SLC35C1, SLC35D4,
SLC35E1, SLC35E3, SLC35E4, SLC35F2, SLC35F5, SLC35F6, SLC35H1, SLC36A4, SLC37A1, SLC37A3, SLC37A4, SLC38A1, SLC38A10, SLC38A11, SLC38A12, SLC38A2, SLC38A4-AS1, SLC38A6, SLC38A9, SLC39A1, SLC39A13, SLC39A13-AS1, SLC39A6, SLC39A9, SLC3A2,
SLC40A1, SLC41A2, SLC43A3, SLC44A1, SLC44A2, SLC45A4, SLC47A1, SLC47A2, SLC48A1, SLC49A4, SLC4A1AP, SLC4A2, SLC4A7, SLC4A8, SLC51A, SLC52A1, SLC52A3, SLC5A11, SLC5A3, SLC60A2, SLC60A2-DT, SLC61A1, SLC66A1, SLC66A3, SLC67A2,
SLC6A4, SLC6A6, SLC71A1, SLC7A5, SLC7A5P1, SLC7A6, SLC7A7, SLC7A8, SLC8B1, SLC9A1, SLC9A2, SLC9A5, SLC9A6, SLC9A7, SLC9B1, SLC9B2, SLCO2B1, SLEAR, SLF2, SLFN12, SLFN5, SLIRP, SLMAP, SLN, SLU7,
SLX9, SMAD1, SMAD2, SMAD3, SMAD7, SMAGP, SMAP1, SMARCA2, SMARCA4, SMARCAD1, SMARCAD1-DT, SMARCC1, SMARCC2, SMARCD2, SMARCD3, SMC1B, SMC3, SMCHD1, SMCO4, SMG1P1, SMG1P3, SMG1P5, SMG5, SMG7, SMG7-AS1,
SMIM10L1, SMIM12, SMIM13, SMIM15, SMIM29, SMIM30, SMIM31, SMIM35, SMIM9, SMKR1, SMN2, SMNDC1, SMO, SMPD1, SMPD4, SMPD4BP, SMTN, SMURF1, SMURF2, SMYD2, SMYD4, SMYD5, SNAI1, SNAI3, SNAPC2,
SNCAIP-AS3, SNCG, SND1, SND1-IT1, SNF8, SNHG1, SNHG12, SNHG15, SNHG16, SNHG21, SNHG25, SNHG29, SNHG3, SNHG32, SNHG33, SNHG7, SNHG8, SNN, SNORA11B, SNORA16A, SNORA21, SNORA24, SNORA24B, SNORA26, SNORA44,
SNORA48, SNORA50C, SNORA57, SNORA78, SNORA84, SNORD104, SNORD12C, SNORD14E, SNORD15A, SNORD19, SNORD24, SNORD25, SNORD26, SNORD27, SNORD48, SNORD49A, SNORD54, SNORD56B, SNORD95, SNRK, SNRNP35, SNRNP40, SNRNP70, SNRPA1, SNRPA1-DT,
SNRPC, SNRPE, SNRPF-DT, SNTB1, SNTB2, SNTN, SNUPN, SNX1, SNX10, SNX15, SNX18, SNX19, SNX21, SNX25, SNX27, SNX31, SNX4, SNX5, SNX6, SNX8, SOAT1, SOCS3, SOCS3-DT, SOCS5, SOD2,
SON, SORBS2, SORBS3, SORL1, SORT1, SOS1, SOWAHC, SOX12, SOX13, SOX18, SOX9, SOX9-AS1, SP1, SP3, SP4, SP6, SPACA6, SPACA9, SPAG1, SPAG17, SPAG4, SPAG9, SPARC, SPART, SPART-AS1,
SPAST, SPATA1, SPATA13, SPATA17, SPATA2, SPATA20, SPATA24, SPATA41, SPATA7, SPATC1L, SPATS2, SPATS2L, SPDEF, SPDYA, SPECC1L, SPEG, SPEN, SPEN-AS1, SPESP1, SPG21, SPICE1, SPIDR, SPIN1, SPIRE2, SPMAP1,
SPNS2, SPOP, SPOPL, SPPL2A, SPPL3, SPRED1, SPRED2, SPRR3, SPRY1, SPRY2, SPRY4, SPRYD3, SPSB3, SPTAN1, SPTB, SPTBN1, SPTBN4, SPTLC2, SPTLC3, SPTSSA, SPTSSB, SQLE, SQLE-DT, SQOR, SQSTM1,
SRARP, SRC, SRCAP, SRCAP-AS1, SRCIN1, SRD5A3-AS1, SREBF1, SREBF2, SRF, SRFBP1, SRGAP1, SRGAP2B, SRGAP3, SRI, SRP19, SRP54, SRP68, SRP72, SRP72P2, SRPK1, SRPK2, SRR, SRRD, SRRM1, SRRM2,
SRRM2-AS1, SRRM3, SRRT, SRSF1, SRSF10, SRSF2, SRSF3, SRSF5, SRSF6, SRSF9, SRXN1, SS18, SS18L1, SSBP1, SSBP2, SSBP4, SSH2, SSH3, SSNA1, SSPN, SSR3, SSR4P1, SSRP1, SSTR2, SSTR5,
SSTR5-AS1, SSU72, SSU72-AS1, SSX2IP, ST20, ST20-MTHFS, ST3GAL1, ST3GAL2, ST3GAL4, ST6GAL1, ST6GAL2, ST6GALNAC4, ST7L, ST8SIA6, STAG1-DT, STAG3L3, STAG3L4, STAG3L5P, STAM, STAM2, STARD10, STARD13, STARD3, STARD3NL, STARD4,
STARD4-AS1, STARD7, STARD9, STAT1, STAT2, STAT3, STAT6, STAU2, STAU2-AS1, STC2, STEAP2, STEAP2-AS1, STIM1, STIM1-AS1, STIM2, STIM2-AS1, STING1, STK10, STK11IP, STK32C, STK35, STK36, STK38, STK38L, STKLD1,
STMN3, STMP1, STN1, STOML1, STON1-GTF2A1L, STON2, STOX1, STPG1, STRA6, STRADB, STRN3, STT3B, STUM, STX12, STX16, STX16-NPEPL1, STX17, STX18, STX18-AS1, STX19, STX2, STX3, STX4, STX6, STX7,
STX8, STXBP5-AS1, STYXL1, SUCLA2, SUCLA2-AS1, SUCLG2-DT, SUDS3, SUGCT, SUGP2, SUGT1P3, SULF1, SULF2, SULT1A1, SULT1A2, SULT1C5P, SUMF2, SUMO2, SUMO2P12, SUMO3, SUN1, SUN2, SUOX, SUPT16H, SUPT20H, SUPT3H,
SUPT4H1, SUPT7L, SUPV3L1, SURF4, SURF6, SUSD1, SUSD6, SUV39H2, SVIL, SVIP, SVOPL, SWAP70, SWI5, SYBU, SYCE2, SYDE1, SYDE2, SYNCRIP, SYNE1, SYNE2, SYNE3, SYNE3-AS1, SYNGAP1, SYNGR2, SYNJ1,
SYNJ2, SYNJ2BP, SYNJ2BP-COX16, SYNRG, SYP, SYS1, SYS1-DBNDD2, SYT12, SYT7, SYT8, SYTL2, SYTL3, SYTL5, SYVN1, SZRD1, SZT2, TAB3, TACC1, TACC2, TACC3, TADA1, TADA2A, TAF13, TAF13P2, TAF15,
TAF1A, TAF1A-AS1, TAF1C, TAF1D, TAF2, TAF3, TAF4, TAF5L, TAF6, TAF7, TAF9, TAF9B, TAFA2, TAFAZZIN, TAGLN2, TAL2, TAMM41, TANGO2, TAOK1, TAP1, TAPT1, TARBP2, TARDBPP2, TARS1, TAT-AS1,
TATDN1, TATDN3, TAX1BP1-AS1, TBC1D1, TBC1D12, TBC1D14, TBC1D15, TBC1D16, TBC1D17, TBC1D2, TBC1D22A, TBC1D23, TBC1D25, TBC1D2B, TBC1D30, TBC1D31, TBC1D3P1-DHX40P1, TBC1D8, TBC1D9, TBC1D9B, TBCC, TBCCD1, TBCD, TBCEL, TBCK,
TBK1, TBKBP1, TBL1X, TBL1XR1, TBL3, TBX2, TBX3, TCEA2, TCF19, TCF25, TCF4, TCF4-AS1, TCF7L1, TCIRG1, TCOF1, TCP11L2, TCTN2, TCTN3, TDH-AS1, TDP2, TDRD1, TDRD3, TDRD5, TDRKH, TDRKH-AS1,
TEAD1, TEAD3, TEAD4, TECPR1, TECPR2, TEDC1, TEF, TEFM, Telomerase-vert, TEN1, TENM3, TEP1, TERC, TERF1, TESK1, TESMIN, TEX10, TEX14, TEX2, TEX261, TEX41, TFAM, TFAP2A, TFAP2B, TFAP2C,
TFAP4, TFDP2, TFE3, TFF1, TFF3, TFIP11, TFIP11-DT, TFPI2, TFRC, TGFA, TGFB2, TGFBI, TGFBRAP1, TGIF1, TGIF2, TGM1, TGS1, TH, THADA, THAP1, THAP11, THAP12, THAP6, THAP9-AS1, THBS1,
THBS4-AS1, THEM4, THEM6, THG1L, THNSL1, THOC2, THOC7, THOC7-AS1, THSD4, THSD7A, THTPA, THUMPD1, THUMPD2, THUMPD3, THUMPD3-AS1, THYN1, TIA1, TIAF1, TIAL1, TIAM1, TIAM2, TICRR, TIGAR, TIGD2, TIMCC,
TIMM13, TIMM17A, TIMM23B, TIMM44, TIMMDC1, TINCR, TINF2, TIPARP, TIPE3, TIPIN, TIPRL, TIRAP, TIRAP-AS1, TJAP1, TJP1, TJP2, TJP3, TK1, TK2, TKFC, TLCD1, TLCD3B, TLCD4, TLCD4-RWDD3, TLCD5,
TLE2, TLE3, TLE5, TLE6, TLL2, TLN1, TLN2, TLNRD1, TM2D3, TM4SF1, TM4SF1-AS1, TM4SF19-AS1, TM7SF3, TM9SF1, TM9SF2, TM9SF3, TM9SF4, TMA16, TMBIM1, TMBIM4, TMC1, TMC6, TMC8, TMCC1, TMCC1-DT,
TMCO1, TMCO6, TMED1, TMED2, TMED3, TMED4, TMEFF2, TMEM102, TMEM105, TMEM106A, TMEM106B, TMEM106C, TMEM108, TMEM109-DT, TMEM116, TMEM117, TMEM120B, TMEM121, TMEM125, TMEM126A, TMEM126B, TMEM127, TMEM129, TMEM131, TMEM132A,
TMEM132E-DT, TMEM134, TMEM135, TMEM140, TMEM144, TMEM14A, TMEM14B, TMEM14B-DT, TMEM14C, TMEM150A, TMEM158, TMEM167B, TMEM167B-DT, TMEM168, TMEM169, TMEM170A, TMEM170B, TMEM179B, TMEM182, TMEM183A, TMEM184A, TMEM184B, TMEM186, TMEM191A, TMEM192,
TMEM198B, TMEM200B, TMEM205, TMEM210, TMEM218, TMEM219, TMEM222, TMEM229B, TMEM232, TMEM242, TMEM243, TMEM248, TMEM25, TMEM253, TMEM254, TMEM26, TMEM260, TMEM263, TMEM263-DT, TMEM266, TMEM268, TMEM273, TMEM30A-DT, TMEM33, TMEM37,
TMEM39A, TMEM40, TMEM41A, TMEM43, TMEM45A, TMEM45B, TMEM52B, TMEM54, TMEM60, TMEM62, TMEM63A, TMEM63B, TMEM63C, TMEM64, TMEM65, TMEM68, TMEM74, TMEM79, TMEM80, TMEM86A, TMEM87B, TMEM94, TMEM97, TMF1, TMOD2,
TMOD3, TMPO, TMPPE, TMPRSS11F, TMPRSS12, TMPRSS13, TMPRSS3, TMPRSS7, TMSB10, TMSB4X, TMT1B, TMTC2, TMTC3, TMUB1, TNFAIP1, TNFAIP2, TNFAIP3, TNFRSF10B, TNFRSF11A, TNFRSF11B, TNFRSF12A, TNFSF13, TNFSF9, TNIK, TNIP1,
TNIP2, TNK2, TNNC2, TNNT2, TNPO1, TNPO2, TNPO3, TNRC18, TNRC6A, TNRC6C, TNS1, TNS2, TNS2-AS1, TNS3, TOB1, TOB1-AS1, TOE1, TOGARAM1, TOGARAM2, TOM1L2, TOMM20, TOMM20L, TOMM40, TOMM6, TONSL,
TOP1MT, TOP2B, TOP3B, TOP6BL, TOPBP1, TOR1AIP1, TOX4, TP53BP2, TP53I11, TP53I13, TP53I3, TP53INP2, TP53TG1, TP53TG5, TPBG, TPCN1, TPD52, TPD52L1, TPD52L2, TPGS2, TPI1P2, TPK1, TPM1, TPM3P9, TPMT,
TPPP, TPR, TPRA1, TPRG1, TPRG1L, TPRN, TPST2, TPT1, TPT1P3, TRA2B, TRADD, TRAF2, TRAF3, TRAF3IP2, TRAF3IP2-AS1, TRAF4, TRAF6, TRAK1, TRAK2, TRAM1, TRAM2, TRAM2-AS1, TRAP1, TRAPPC11, TRAPPC14,
TRAPPC2, TRAPPC2B, TRAPPC2L, TRAPPC3, TRAPPC4, TRAPPC6B, TRAPPC8, TRAPPC9, TRAV12-2, TRAV13-2, TRAV30, TRBV30, TRBV7-2, TRBV7-3, TRD-AS1, TRDD3, TRERF1, TREX1, TRGJP, TRGV9, TRIAP1, TRIB1, TRIB2, TRIM11, TRIM25,
TRIM27, TRIM28, TRIM29, TRIM3, TRIM31, TRIM36, TRIM37, TRIM4, TRIM41, TRIM44, TRIM45, TRIM47, TRIM5, TRIM52, TRIM6, TRIM6-TRIM34, TRIM65, TRIM69, TRIM8, TRIM9, TRIP10, TRIP12, TRIP6, TRIQK, TRIR,
TRIT1, TRMO, TRMT10A, TRMT11, TRMT112, TRMT2A, TRMT61A, TRMT61B, TRMT9B, TRNAU1AP, TRNP1, TRNT1, TRPC4AP, TRPM2, TRPM4, TRPM7, TRPS1, TRUB1, TRUB2, TSC2, TSC22D1, TSC22D3, TSC22D4, TSEN2, TSEN54,
TSFM, TSG101, TSGA10, TSHB, TSHR, TSKU, TSKU-AS1, TSLIG2, TSLP, TSPAN1, TSPAN10, TSPAN14, TSPAN19, TSPAN2, TSPAN3, TSPAN31, TSPAN4, TSPAN5, TSPAN9, TSPOAP1-AS1, TSTD1, TSTD2, TTC12, TTC12-DT, TTC14,
TTC14-DT, TTC17, TTC21A, TTC21B, TTC23, TTC23L-AS1, TTC27, TTC28-AS1, TTC3, TTC32, TTC36-AS1, TTC39A, TTC39A-AS1, TTC39C, TTC6, TTC7A, TTC7B, TTC7B-AS1, TTC8, TTF2, TTI2, TTK, TTLL12, TTLL9, TTPA,
TTR, TTYH3, TUBA1A, TUBA1B, TUBA1C, TUBB, TUBB2A, TUBB4B, TUBB8, TUBB8P7, TUBD1, TUBG2, TUFT1, TULP2, TULP3, TUSC1, TUT7, TWSG1, TXK, TXNDC11, TXNIP, TXNL4A, TXNRD1, TXNRD2, TYRO3,
TYSND1, TYW1, TYW2, TYW5, TZMP1, U2SURP, U2SURP-AS1, U47924.2, UAP1, UBA1, UBA2, UBA52, UBALD2, UBAP1, UBAP2, UBB, UBC, UBE2B, UBE2D3, UBE2D4, UBE2E2, UBE2E2-DT, UBE2G2, UBE2I, UBE2L5,
UBE2L6, UBE2N, UBE2Q1, UBE2Q2P1, UBE2R2, UBE2T, UBE3B, UBE3C, UBE4A, UBFD1, UBL7, UBL7-DT, UBP1, UBQLN1, UBQLN1-AS1, UBQLN2, UBTD1, UBTF, UBXN11, UBXN4, UBXN7, UCA1, UCHL5, UEVLD, UFC1,
UFD1, UFM1, UFSP1, UGGT1, UGT1A6, UGT2B15, UIMC1, ULK2, ULK3, ULK4, UMAD1, UMODL1, UMPS, UNC119, UNC119B, UNC13B, UNC13C, UNC13D, UNC45A, UNC5CL, UNC79, UNC93B1, UNK, UNKL, UNKL-AS1,
UPF1, UPK2, UPK3B, UPP1, UQCC3, UQCC6, UQCRC2, URAHP, URB1, URB2, URGCP, URM1, USF2, USO1, USP10, USP11, USP12, USP13, USP14, USP15, USP2, USP2-AS1, USP24, USP25, USP3,
USP3-AS1, USP30, USP32, USP34, USP34-DT, USP35, USP36, USP37, USP38, USP38-DT, USP39, USP43, USP46, USP53, USP54, USP8, USP9X, USPL1, UST, UTP20, UTP4, UTRN, UTS2B, UVRAG, UVSSA,
UXS1, VAC14, VAMP4, VAMP8, VAPA, VAPB, VARS2, VASH1, VASH2, VASN, VASP, VAT1, VAV1, VAV2, VAV3, VCL, VCPKMT, VDAC1, VDAC2, VDAC3, VDR, VEGFA, VEPH1, VEZF1, VEZT,
VGLL1, VGLL4, VHL, VHRT, VILL, VIM, VIM-AS1, VIPAS39, VIPR1, VIRMA, VKORC1, VKORC1L1, VMA12, VMP1, VNN3P, VOPP1, VPS11, VPS13B, VPS13B-DT, VPS13C, VPS13D, VPS26A, VPS26B, VPS26C, VPS28,
VPS29, VPS33A, VPS36, VPS37B, VPS37D, VPS41, VPS45, VPS4B, VPS51, VPS52, VPS54, VPS72, VPS8, VPS9D1, VRK2, VRTN, VSIG10, VTA1, VTCN1, VTI1B, VTRNA1-1, VTRNA1-2, VWA2, VWA3B, VWA8,
VWC2L, WARS1, WARS1P1, WASF1, WASHC2A, WASHC2C, WASHC2FP, WASHC4, WASHC5, WASL, WASL-DT, WBP2, WDFY2, WDR11, WDR11-DT, WDR12, WDR13, WDR17, WDR19, WDR20, WDR24, WDR26, WDR31, WDR36, WDR37,
WDR41, WDR44, WDR45B, WDR5, WDR53, WDR54, WDR55, WDR59, WDR64, WDR7, WDR73, WDR81, WDR83, WDR83OS, WDR89, WDR90, WDR93, WDSUB1, WEE1, WEE2-AS1, WHR1, WHSC1L2P, WIPF2, WIPI1, WIZ,
WNT10B, WNT16, WNT7B, WNT9A, WSB2, WTAP, WTIP, WWC1, WWC2, WWC3, WWOX, WWP1, WWTR1, WWTR1-AS1, XAGE2, XBP1, XKR7, XKR9, XPC, XPOT, XPOTP1, XPR1, XRCC1, XRCC2, XXYLT1,
XXYLT1-AS1, XYLB, XYLT2, YAE1, YAE1-DT, YAP1, YARS2, YBEY, YEATS2, YES1, YIF1A, YIPF4, YJU2, YOD1, YPEL3, YPEL3-DT, YTHDC1, YTHDF2, YWHAE, YWHAQ, YWHAZ, YY1, YY1AP1, Y_RNA, Z93241.1,
Z93930.2, Z93930.3, Z99572.1, Z99774.1, Z99943.1, ZBED11, ZBED3, ZBED3-AS1, ZBED4, ZBED6, ZBTB1, ZBTB10, ZBTB11, ZBTB12, ZBTB21, ZBTB22, ZBTB25, ZBTB26, ZBTB34, ZBTB35, ZBTB37, ZBTB38, ZBTB4, ZBTB41, ZBTB44,
ZBTB44-DT, ZBTB45, ZBTB46, ZBTB49, ZBTB6, ZBTB7A, ZBTB7B, ZBTB8A, ZC2HC1C, ZC3H11A, ZC3H12B, ZC3H12C, ZC3H13, ZC3H15, ZC3H18, ZC3H4, ZC3H7A, ZC3H8, ZC3HC1, ZCCHC4, ZCCHC8, ZCCHC9, ZCRB1, ZCWPW1, ZDHHC1,
ZDHHC11, ZDHHC14, ZDHHC17, ZDHHC23, ZDHHC24, ZDHHC5, ZDHHC7, ZDHHC8BP, ZER1, ZFAND1, ZFAND2A, ZFAND2A-DT, ZFAND3, ZFAND3-DT, ZFAND4, ZFAND5, ZFAND6, ZFAS1, ZFAT, ZFC3H1, ZFHX2, ZFHX3, ZFP1, ZFP2, ZFP30,
ZFP36L1, ZFP36L2, ZFP37, ZFP62, ZFP90, ZFR, ZFTA, ZFTRAF1, ZFYVE16, ZFYVE19, ZFYVE26, ZFYVE28, ZG16B, ZGPAT, ZGRF1, ZHX1, ZHX1-C8orf76, ZHX2, ZHX3, ZKSCAN1, ZKSCAN2, ZKSCAN2-DT, ZKSCAN5, ZMAT2, ZMAT3,
ZMIZ2, ZMYM4, ZMYND11, ZMYND12, ZMYND8, ZNF12, ZNF136, ZNF140, ZNF141, ZNF142, ZNF146, ZNF155, ZNF16, ZNF165, ZNF169, ZNF174, ZNF18, ZNF181, ZNF185, ZNF19, ZNF2, ZNF200, ZNF212, ZNF214, ZNF217,
ZNF219, ZNF22-AS1, ZNF221, ZNF223, ZNF232, ZNF232-AS1, ZNF234, ZNF239, ZNF24, ZNF248, ZNF25, ZNF25-DT, ZNF251, ZNF252P, ZNF252P-AS1, ZNF26, ZNF263, ZNF268, ZNF271P, ZNF274, ZNF276, ZNF276-AS1, ZNF277, ZNF28, ZNF280D,
ZNF281, ZNF282, ZNF292, ZNF3, ZNF316, ZNF318, ZNF32, ZNF321P, ZNF331, ZNF333, ZNF335, ZNF337, ZNF337-AS1, ZNF33A, ZNF345, ZNF350, ZNF354A, ZNF365, ZNF366, ZNF37A, ZNF37BP, ZNF384, ZNF391, ZNF394, ZNF398,
ZNF408, ZNF410, ZNF414, ZNF425, ZNF426, ZNF426-DT, ZNF43, ZNF432, ZNF433, ZNF433-AS1, ZNF439, ZNF440, ZNF441, ZNF442, ZNF444, ZNF460-AS1, ZNF467, ZNF468, ZNF485, ZNF487, ZNF488, ZNF490, ZNF491, ZNF497, ZNF503-AS1,
ZNF510, ZNF514, ZNF524, ZNF527, ZNF529, ZNF532, ZNF540, ZNF544, ZNF547, ZNF552, ZNF565, ZNF566, ZNF566-AS1, ZNF567, ZNF568, ZNF56P, ZNF571, ZNF572, ZNF575, ZNF578, ZNF580, ZNF581, ZNF582, ZNF589, ZNF592,
ZNF605, ZNF609, ZNF613, ZNF618, ZNF620, ZNF622, ZNF623, ZNF627, ZNF638, ZNF639, ZNF641, ZNF646, ZNF652, ZNF652-AS1, ZNF654, ZNF664, ZNF668, ZNF669, ZNF672, ZNF680, ZNF684, ZNF687, ZNF687-AS1, ZNF688, ZNF69,
ZNF692, ZNF692-DT, ZNF695, ZNF699, ZNF701, ZNF703, ZNF704, ZNF706, ZNF709, ZNF710, ZNF718, ZNF736, ZNF74, ZNF740, ZNF750, ZNF76, ZNF761, ZNF763, ZNF764, ZNF766, ZNF768, ZNF771, ZNF775, ZNF778, ZNF778-DT,
ZNF780B, ZNF781, ZNF783, ZNF790, ZNF791, ZNF799, ZNF800, ZNF816, ZNF816-ZNF321P, ZNF821, ZNF823, ZNF829, ZNF83, ZNF839, ZNF84-DT, ZNF85, ZNF860, ZNF875, ZNF878, ZNF879, ZNF892, ZNF92, ZNFX1, ZNHIT3, ZNHIT6,
ZNRD2, ZNRF1, ZP1, ZPR1, ZRANB2-DT, ZSCAN10, ZSCAN2, ZSCAN26, ZSCAN30, ZSCAN31, ZSCAN32, ZSCAN5C, ZSCAN9, ZSWIM4, ZSWIM6, ZSWIM8, ZSWIM9, ZWILCH, ZZEF1
